microRNA set: negative regulation of cytokinesis (GO:0032466)
Species: Mus musculus
Database: miEAA, GO Annotations indirect mature

microRNAs (5):
mmu-miR-3091-5p, mmu-miR-466d-5p, mmu-miR-466i-5p, mmu-miR-466k, mmu-miR-466l-5p
